Organism: Homo sapiens
Source: Orphanet rare diseases and associated genes

Associated genes (1):
- MSMO1 (methylsterol monooxygenase 1): disease-causing germline mutation(s), PMID:21285510 PMID:24144731 PMID:23042573

Disease: Microcephaly-congenital cataract-psoriasiform dermatitis syndrome
A rare sterol biosynthesis disorder characterized by microcephaly, bilateral congenital cataract, mild developmental delay, growth delay with short stature, psoriasiform dermatitis of variable severity, and immune dysregulation. Behavioral disorder, joint contractures, and arthralgia have also been described.
Identifier: ORPHA:488168
Parent terms: is a Sterol biosynthesis disorder; is a Genetic epidermal disorder; is a Syndromic genetic cataract; is a Other epidermal disorder; is a Syndromic cataract
